Organism: Homo sapiens
Source: Enrichr library COMPARTMENTS Curated 2025
Set type: proteins located in a subcellular compartment
Resource: https://compartments.jensenlab.org/Search

Genes (107):
CAPN1 SEC11A KAT2B PSMA5 PSMD8 CAPNS2 FCN1 PSMD10 PSMF1 COLEC11 ADRM1 PSMD2 CRADD PSMB3 AFG3L2 CAPN2 TAF6L SGF29 ATXN7 TADA3 GLMN TAF10 TRRAP PSMB9 SEC11C
F7 SPCS1 PSMB5 PSMD6 PSMD5 PLAU SPCS3 CASP9 PSME4 PSMA2 ATXN7L3 PSMB8 PIGS DNAJB2 PSMC3 PSME3 THBD TADA1 PSMC5 GPAA1 PSMA7 PSME2 CAPNS1 PAAF1 PSMC6
PIDD1 PSMB10 TAF5 PSMB7 PSMA6 TAF5L SF3B3 SPCS2 PSMB2 TAF12 PSMB11 CFH PSMD7 FCN2 PSMA3 PLAUR PSMA8 PSMD4 HTRA2 HSPB1 TADA2B TADA2A PSME1 PSMB1 PSMA1
PSMA4 PSMD1 SF3B5 PSMD14 PSMC2 PSMD3 TAF9 FCN3 MBL2 COLEC10 SUPT3H VCP USP22 PIGT SUPT7L KAT2A ENY2 SUPT20H PSMC1 PSMD12 PSMB4 PSMD9 PIGU CASP2 SPG7
F3 PSMC4 SEM1 PSMD11 PSMD13 PSMB6 PIGK

Gene set: PEPTIDASE COMPLEX
